Relations of Homo sapiens MYORG in curated interaction databases, through Pathway Commons

MYORG interacts with AGO2 (BioGRID) [PMID 29955039]; AMIGO1 (BioGRID) [PMID 33961781]; ASAP3 (IntAct/BioGRID) [PMID 28514442, 33961781]; ATP1B4 (BioGRID) [PMID 26186194]; BRICD5 (BioGRID) [PMID 33961781]; BTNL2 (BioGRID) [PMID 33961781]; C3orf52 (BioGRID) [PMID 33961781]; CGRRF1 (IntAct/BioGRID) [PMID 28514442, 33961781]; CHRNA4 (BioGRID) [PMID 33961781]; CISD2 (IntAct/BioGRID) [PMID 28514442, 33961781]; CLEC12B (BioGRID) [PMID 33961781]; CLIP4 (IntAct/BioGRID) [PMID 28514442, 33961781]; DLK1 (IntAct/BioGRID) [PMID 26186194, 28514442, 33961781]; DNAJA4 (IntAct/BioGRID) [PMID 28514442, 33961781]; ENTPD7 (IntAct/BioGRID) [PMID 28514442, 33961781]; FBXO2 (BioGRID) [PMID 33961781]; FBXO6 (BioGRID) [PMID 22268729, 32409323]; FKBP7 (IntAct/BioGRID) [PMID 28514442, 33961781]; HLA-DRA (BioGRID) [PMID 33961781]; HSPA5 (IntAct/BioGRID) [PMID 28514442, 33961781]; LYPD3 (IntAct/BioGRID) [PMID 26186194, 28514442, 33961781]; PRPF38A (IntAct/BioGRID) [PMID 28514442]; PTCH1 (BioGRID) [PMID 26186194, 33961781]; PTPN3 (BioGRID) [PMID 28675297]; SCN4A (BioGRID) [PMID 33961781].
MYORG interacts with SFTPC (BioGRID) [PMID 33961781]; SIAE (IntAct/BioGRID) [PMID 26186194, 28514442]; TGOLN2 (BioGRID) [PMID 35696571]; TMEM169 (BioGRID) [PMID 33961781]; TNFRSF10C (BioGRID) [PMID 33961781]; TOP3B (BioGRID) [PMID 35748872]; TRIM67 (BioGRID) [PMID 36215168]; VIRMA (BioGRID) [PMID 29507755]; XPR1 (BioGRID) [PMID 33961781].